Transcription factor: KDM1A (lysine demethylase 1A)
Organism: Homo sapiens
Source: TFLink, small- and large-scale evidence (part 3 of 5)

Targets, continued:
IRF2BP1, IRF2BP2, IRF2BPL, IRF3, IRF5, IRF6, IRF7, IRF8, IRF9, IRGC, IRGQ, IRS1, IRS2, IRX1, IRX2, IRX2-DT, IRX3, IRX4, IRX5, ISCA1, ISCA2, ISCU, ISG15, ISG20, ISG20L2,
ISL1, ISL2, ISLR, ISLR2, ISM1, ISOC1, ISOC2, IST1, ISX, ISY1, ISYNA1, ITCH, ITFG1, ITFG2, ITGA1, ITGA10, ITGA11, ITGA2, ITGA2B, ITGA3, ITGA4, ITGA5, ITGA6, ITGA7, ITGA8,
ITGA9, ITGAE, ITGAL, ITGAM, ITGAV, ITGAX, ITGB1, ITGB1BP1, ITGB1BP2, ITGB2, ITGB3, ITGB3BP, ITGB4, ITGB5, ITGB7, ITGB8, ITGBL1, ITIH1, ITIH3, ITIH4, ITIH5, ITK, ITM2A, ITM2B, ITM2C,
ITPA, ITPK1, ITPKA, ITPKB, ITPKC, ITPR1, ITPR2, ITPR3, ITPRID1, ITPRID2, ITPRIP, ITPRIPL2, ITSN1, ITSN2, IVD, IVNS1ABP, IWS1, IZUMO1, IZUMO4, JADE1, JADE2, JAG1, JAG2, JAGN1, JAK1,
JAK2, JAK3, JAKMIP1, JAKMIP2, JAM2, JAM3, JAML, JARID2, JAZF1, JCHAIN, JDP2, JHY, JKAMP, JMJD1C, JMJD4, JMJD6, JMJD7, JMJD8, JMY, JOSD1, JOSD2, JPH1, JPH4, JPT1, JPT2,
JRK, JRKL, JSRP1, JTB, JUN, JUNB, JUND, JUP, KALRN, KANK1, KANK2, KANK3, KANSL1, KANSL1L, KANSL2, KANSL3, KANTR, KARS1, KASH5, KAT14, KAT2A, KAT2B, KAT5, KAT6A, KAT6B,
KAT7, KAT8, KATNA1, KATNAL1, KATNAL2, KATNB1, KATNBL1, KATNIP, KAZALD1, KAZN, KBTBD11, KBTBD2, KBTBD3, KBTBD4, KBTBD6, KBTBD7, KBTBD8, KCMF1, KCNA5, KCNA6, KCNA7, KCNAB1, KCNAB2, KCNAB3, KCNB1,
KCNB2, KCNC1, KCNC3, KCNC4, KCND1, KCND2, KCND3, KCNE2, KCNE3, KCNF1, KCNG1, KCNG2, KCNG3, KCNG4, KCNH1, KCNH2, KCNH3, KCNH4, KCNH6, KCNH7, KCNH8, KCNIP1, KCNIP2, KCNIP3, KCNIP4,
KCNJ1, KCNJ10, KCNJ11, KCNJ12, KCNJ14, KCNJ2, KCNJ5, KCNJ5-AS1, KCNJ9, KCNK1, KCNK12, KCNK13, KCNK17, KCNK2, KCNK3, KCNK5, KCNK6, KCNK7, KCNK9, KCNMA1, KCNMB1, KCNMB2, KCNMB3, KCNMB4, KCNN3,
KCNN4, KCNQ1, KCNQ2, KCNQ4, KCNQ5, KCNS1, KCNS3, KCNT1, KCNT2, KCP, KCTD1, KCTD10, KCTD11, KCTD12, KCTD13, KCTD14, KCTD15, KCTD16, KCTD17, KCTD18, KCTD19, KCTD2, KCTD20, KCTD21, KCTD3,
KCTD4, KCTD5, KCTD6, KCTD7, KCTD8, KCTD9, KDELR1, KDELR2, KDELR3, KDF1, KDM1A, KDM1B, KDM2A, KDM2B, KDM3A, KDM3B, KDM4A, KDM4B, KDM4C, KDM4D, KDM5A, KDM5B, KDM5C, KDM5D, KDM6A,
KDM6B, KDM7A, KDM8, KDR, KDSR, KEAP1, KEL, KERA, KGD4, KHDC1, KHDC4, KHDRBS1, KHDRBS2, KHDRBS3, KHK, KHNYN, KHSRP, KIAA0040, KIAA0232, KIAA0319, KIAA0319L, KIAA0408, KIAA0513, KIAA0586, KIAA0753,
KIAA0825, KIAA0930, KIAA1143, KIAA1191, KIAA1217, KIAA1328, KIAA1549, KIAA1586, KIAA1614, KIAA1671, KIAA1755, KIAA1958, KIAA2013, KICS2, KIDINS220, KIF11, KIF12, KIF13A, KIF13B, KIF14, KIF15, KIF16B, KIF17, KIF18A, KIF18B,
KIF19, KIF1A, KIF1B, KIF1C, KIF20A, KIF20B, KIF21A, KIF21B, KIF22, KIF23, KIF26A, KIF26B, KIF27, KIF2A, KIF2C, KIF3A, KIF3B, KIF3C, KIF4A, KIF5A, KIF5B, KIF5C, KIF6, KIF7, KIF9,
KIFAP3, KIFBP, KIFC1, KIFC2, KIFC3, KIN, KIRREL1, KIRREL2, KIRREL3, KISS1, KISS1R, KIT, KITLG, KIZ, KL, KLB, KLC1, KLC2, KLC3, KLC4, KLF1, KLF10, KLF11, KLF13, KLF14,
KLF15, KLF16, KLF18, KLF2, KLF3, KLF4, KLF5, KLF6, KLF7, KLHDC1, KLHDC10, KLHDC2, KLHDC3, KLHDC4, KLHDC7A, KLHDC7B, KLHDC8A, KLHDC8B, KLHDC9, KLHL11, KLHL12, KLHL13, KLHL14, KLHL17, KLHL18,
KLHL2, KLHL20, KLHL21, KLHL22, KLHL23, KLHL24, KLHL25, KLHL26, KLHL27, KLHL28, KLHL3, KLHL32, KLHL35, KLHL36, KLHL38, KLHL41, KLHL42, KLHL5, KLHL6, KLHL7, KLHL8, KLHL9, KLK1, KLK10, KLK13,
KLK15, KLK2, KLK4, KLK8, KLK9, KLKB1, KLLN, KLRC2, KLRC4-KLRK1, KLRD1, KLRF1, KLRG1, KLRG2, KLRK1, KMO, KMT2A, KMT2B, KMT2C, KMT2D, KMT2E, KMT5A, KMT5B, KMT5C, KNCN, KNL1,
KNOP1, KNSTRN, KNTC1, KPLCE, KPNA1, KPNA2, KPNA3, KPNA4, KPNA5, KPNA6, KPNA7, KPNB1, KPTN, KRABD2, KRABD3, KRABD4, KRABD5, KRAS, KRCC1, KREMEN1, KREMEN2, KRI1, KRIT1, KRR1, KRT1,
KRT10-AS1, KRT13, KRT15, KRT16, KRT17, KRT18, KRT19, KRT2, KRT20, KRT222, KRT23, KRT27, KRT31, KRT35, KRT36, KRT38, KRT4, KRT40, KRT5, KRT6A, KRT7, KRT75, KRT77, KRT79, KRT8,
KRT80, KRTAP1-4, KRTAP10-7, KRTAP12-1, KRTAP13-1, KRTAP16-1, KRTAP19-4, KRTAP2-2, KRTAP20-4, KRTAP22-2, KRTAP3-1, KRTAP4-6, KRTAP5-7, KRTAP5-9, KRTAP9-6, KRTCAP2, KRTCAP3, KSR1, KSR2, KTI12, KTN1, KXD1, KY, KYAT1, KYAT3,
KYNU, L1CAM, L1TD1, L2HGDH, L3HYPDH, L3MBTL1, L3MBTL2, L3MBTL3, L3MBTL4, LACC1, LACTB, LACTB2, LACTBL1, LAD1, LAG3, LAGE3, LAIR1, LAMA2, LAMA3, LAMA4, LAMA5, LAMB1, LAMB2, LAMB3, LAMB4,
LAMC1, LAMC2, LAMC3, LAMP1, LAMP2, LAMP3, LAMTOR1, LAMTOR2, LAMTOR3, LAMTOR4, LAMTOR5, LANCL1, LANCL2, LANCL3, LAP3, LAPTM4A, LAPTM4B, LAPTM5, LARGE1, LARGE2, LARP1, LARP1B, LARP4, LARP4B, LARP6,
LARP7, LARS1, LARS2, LAS1L, LASP1, LAT, LAT2, LATS1, LATS2, LAX1, LAYN, LBH, LBHD1, LBR, LCA5, LCA5L, LCAT, LCE3E, LCE4A, LCK, LCLAT1, LCMT1, LCMT2, LCN10, LCN12,
LCN2, LCN8, LCN9, LCOR, LCORL, LCP1, LCP2, LCTL, LDAF1, LDAH, LDB1, LDB2, LDHA, LDHB, LDHC, LDHD, LDLR, LDLRAD2, LDLRAD3, LDLRAD4, LDLRAP1, LDOC1, LEAP2, LEF1, LEFTY1,
LEFTY2, LEKR1, LEMD1, LEMD2, LEMD3, LENEP, LENG1, LENG8, LEO1, LEPR, LEPROT, LEPROTL1, LETM1, LETM2, LETMD1, LFNG, LGALS1, LGALS12, LGALS14, LGALS2, LGALS3, LGALS3BP, LGALS4, LGALS8, LGALS9,
LGALSL, LGI1, LGI2, LGI4, LGMN, LGR4, LGR5, LGR6, LHB, LHFPL1, LHFPL2, LHFPL3, LHFPL4, LHFPL5, LHFPL6, LHFPL7, LHPP, LHX1, LHX2, LHX4, LHX6, LHX9, LIAS, LIAT1, LIF,
LIFR, LIG1, LIG3, LIG4, LILRA1, LILRA2, LILRB1, LILRB3, LILRB4, LIMA1, LIMCH1, LIMD1, LIMD2, LIME1, LIMK1, LIMK2, LIMS1, LIMS2, LIN28A, LIN28B, LIN37, LIN52, LIN54, LIN7B, LIN7C,
LIN9, LINC02218, LINC02693, LINC02898, LINC03040, LINC03041, LINGO1, LINS1, LIPA, LIPE, LIPF, LIPG, LIPH, LIPI, LIPJ, LIPM, LIPN, LIPT1, LIPT2, LITAF, LITAFD, LIX1, LIX1L, LLGL1, LLGL2,
LLPH, LMAN1, LMAN1L, LMAN2, LMAN2L, LMBR1, LMBR1L, LMBRD1, LMBRD2, LMCD1, LMF1, LMF2, LMLN, LMNA, LMNB1, LMNB2, LMNTD1, LMNTD2, LMO1, LMO2, LMO4, LMO7, LMO7DN, LMTK1, LMTK2,
LMTK3, LMX1B, LNP1, LNPEP, LNPK, LNX1, LNX2, LOC100505841, LOC102723971, LOC112694756, LOC402624, LOC441493, LOC730098, LONP1, LONP2, LONRF1, LONRF3, LOX, LOXHD1, LOXL1, LOXL2, LOXL3, LOXL4, LPAR1, LPAR2,
LPAR5, LPAR6, LPCAT1, LPCAT2, LPCAT3, LPCAT4, LPGAT1, LPIN1, LPIN2, LPIN3, LPO, LPP, LPXN, LRAT, LRATD1, LRATD2, LRBA, LRCH1, LRCH3, LRCH4, LRCOL1, LRFN1, LRFN2, LRFN4, LRFN5,
LRG1, LRGUK, LRIF1, LRIG1, LRIG2, LRIG3, LRMDA, LRP1, LRP10, LRP11, LRP12, LRP1B, LRP2, LRP2BP, LRP3, LRP4, LRP5, LRP5L, LRP6, LRP8, LRPAP1, LRPPRC, LRR1, LRRC1, LRRC14,
LRRC14B, LRRC17, LRRC2, LRRC20, LRRC23, LRRC24, LRRC25, LRRC27, LRRC28, LRRC3, LRRC31, LRRC32, LRRC34, LRRC36, LRRC37A3, LRRC37B, LRRC3B, LRRC3C, LRRC4, LRRC40, LRRC41, LRRC42, LRRC43, LRRC45, LRRC46,
LRRC47, LRRC49, LRRC4B, LRRC4C, LRRC53, LRRC56, LRRC57, LRRC58, LRRC59, LRRC61, LRRC63, LRRC7, LRRC70, LRRC71, LRRC73, LRRC74B, LRRC75B, LRRC8A, LRRC8B, LRRC8C, LRRC8D, LRRC8E, LRRCC1, LRRD1, LRRFIP1,
LRRFIP2, LRRIQ1, LRRIQ3, LRRIQ4, LRRK1, LRRK2, LRRN1, LRRN3, LRRN4, LRRTM3, LRSAM1, LRTOMT, LRWD1, LSAMP, LSG1, LSM1, LSM10, LSM11, LSM12, LSM14A, LSM14B, LSM2, LSM3, LSM4, LSM5,
LSM6, LSM7, LSM8, LSMEM1, LSP1, LSR, LSS, LST1, LTA4H, LTAP1, LTB4R, LTB4R2, LTBP1, LTBP2, LTBP3, LTBP4, LTBR, LTC4S, LTF, LTK, LTN1, LTO1, LTV1, LUC7L, LUC7L2,
LUC7L3, LUM, LURAP1, LURAP1L, LUZP1, LUZP2, LVRN, LXN, LY6G5C, LY6G6F, LY6K, LY75, LY86, LY9, LY96, LYAR, LYG2, LYL1, LYN, LYNX1, LYPD3, LYPD5, LYPD6B, LYPD8, LYPLA1,
LYPLA2, LYPLAL1, LYRM1, LYRM2, LYRM4, LYRM7, LYRM9, LYSET, LYSMD1, LYSMD2, LYSMD3, LYSMD4, LYST, LYVE1, LYZ, LZIC, LZTFL1, LZTR1, LZTS1, LZTS2, LZTS3, M1AP, M6PR, MAB21L3, MAB21L4,
MACC1, MACF1, MACIR, MACO1, MACROD1, MACROD2, MACROH2A1, MACROH2A2, MAD1L1, MAD2L1, MAD2L1BP, MAD2L2, MADCAM1, MADD, MAEA, MAEL, MAF, MAF1, MAFA, MAFB, MAFF, MAFG, MAFK, MAGEA12, MAGED1,
MAGED2, MAGEF1, MAGI1, MAGI2, MAGI3, MAGIX, MAGOH, MAGOHB, MAGT1, MAIP1, MAJIN, MAK, MAK16, MAL2, MALL, MALSU1, MALT1, MAMDC2, MAMDC4, MAML1, MAML2, MAML3, MAMSTR, MAN1A1, MAN1A2,
MAN1B1, MAN1C1, MAN2A1, MAN2A2, MAN2B1, MAN2B2, MAN2C1, MANBA, MANBAL, MANEA, MANEAL, MANF, MANSC1, MAOA, MAOB, MAP1A, MAP1B, MAP1LC3A, MAP1LC3B, MAP1LC3B2, MAP1S, MAP2, MAP2K1, MAP2K2, MAP2K3,
MAP2K4, MAP2K5, MAP2K6, MAP2K7, MAP3K1, MAP3K10, MAP3K11, MAP3K12, MAP3K13, MAP3K14, MAP3K15, MAP3K2, MAP3K20, MAP3K21, MAP3K3, MAP3K4, MAP3K5, MAP3K6, MAP3K7, MAP3K8, MAP3K9, MAP4, MAP4K1, MAP4K2, MAP4K3,
MAP4K4, MAP4K5, MAP6, MAP6D1, MAP7, MAP7D1, MAP7D2, MAP9, MAPDA, MAPK1, MAPK10, MAPK11, MAPK12, MAPK13, MAPK14, MAPK1IP1L, MAPK3, MAPK6, MAPK7, MAPK8, MAPK8IP1, MAPK8IP2, MAPK8IP3, MAPK9, MAPKAP1,
MAPKAPK2, MAPKAPK3, MAPKAPK5, MAPKBP1, MAPRE1, MAPRE2, MAPRE3, MAPT, MARCHF10, MARCHF2, MARCHF3, MARCHF4, MARCHF5, MARCHF6, MARCHF7, MARCHF8, MARCHF9, MARCKS, MARCKSL1, MARCO, MARF1, MARK1, MARK2, MARK3, MARK4,
MARS1, MARS2, MARVELD1, MARVELD2, MAS1, MASP1, MASP2, MAST1, MAST2, MAST3, MAST4, MASTL, MAT2A, MAT2B, MATCAP1, MATCAP2, MATK, MATN1, MATN2, MATN3, MATR3, MAU2, MAVS, MAX, MAZ,
MB, MB21D2, MBD1, MBD2, MBD3, MBD3L1, MBD4, MBD5, MBD6, MBIP, MBL2, MBLAC1, MBLAC2, MBNL1, MBNL2, MBNL3, MBOAT1, MBOAT2, MBOAT4, MBOAT7, MBP, MBTD1, MBTPS1, MBTPS2, MC1R,
MC3R, MC4R, MC5R, MCAM, MCAT, MCC, MCCC1, MCCC2, MCEE, MCEMP1, MCF2L, MCF2L2, MCFD2, MCHR2, MCIDAS, MCL1, MCM10, MCM2, MCM3, MCM3AP, MCM4, MCM5, MCM6, MCM7, MCM8,
MCM9, MCMBP, MCMDC2, MCOLN1, MCOLN2, MCOLN3, MCPH1, MCRIP1, MCRIP2, MCRS1, MCTP1, MCTP2, MCTS1, MCU, MCUB, MCUR1, MDC1, MDFI, MDFIC, MDGA1, MDGA2, MDH1, MDH1B, MDH2, MDK,
MDM2, MDM4, MDN1, MDP1, MDS2, ME1, ME2, ME3, MEA1, MEAF6, MEAK7, MECOM, MECP2, MECR, MED1, MED10, MED11, MED12, MED12L, MED13, MED13L, MED14, MED15, MED16, MED17,
MED18, MED19, MED20, MED21, MED22, MED23, MED24, MED25, MED26, MED27, MED28, MED29, MED30, MED31, MED4, MED6, MED7, MED8, MED9, MEF2A, MEF2B, MEF2C, MEF2D, MEGF10, MEGF11,
MEGF6, MEGF8, MEGF9, MEI1, MEIG1, MEIOB, MEIOC, MEIS1, MEIS2, MEIS3, MELK, MELTF, MEMO1, MEN1, MEOX1, MEP1A, MEPCE, MERTK, MESD, MESP2, MEST, MET, METAP1, METAP1D, METAP2,
METRN, METRNL, METTL1, METTL13, METTL14, METTL15, METTL16, METTL17, METTL18, METTL21A, METTL22, METTL23, METTL25, METTL25B, METTL26, METTL27, METTL2A, METTL2B, METTL3, METTL4, METTL5, METTL6, METTL8, METTL9, MEX3A,
MEX3B, MEX3C, MEX3D, MFAP1, MFAP2, MFAP3, MFAP3L, MFAP4, MFAP5, MFF, MFGE8, MFHAS1, MFN1, MFN2, MFNG, MFRP, MFSD1, MFSD11, MFSD12, MFSD2A, MFSD2B, MFSD6, MFSD8, MGA, MGARP,
MGAT1, MGAT2, MGAT3, MGAT4A, MGAT4B, MGAT4D, MGAT5, MGAT5B, MGLL, MGME1, MGP, MGRN1, MGST1, MGST2, MGST3, MIA, MIA2, MIA3, MIB1, MIB2, MICAL1, MICAL2, MICAL3, MICALL1, MICALL2,
MICB, MICOS10, MICOS10-NBL1, MICOS13, MICU1, MICU2, MICU3, MID1IP1, MID2, MIDEAS, MIDN, MIEF1, MIEF2, MIEN1, MIER1, MIER2, MIER3, MIF, MIF4GD, MIGA1, MIGA2, MIIP, MILR1, MIMS1, MIMS2,
MINDY1, MINDY2, MINDY3, MINDY4, MINK1, MINPP1, MIOS, MIOX, MIPEP, MIPOL1, MIR1915HG, MIR9-1HG, MIS12, MIS18A, MIS18BP1, MISFA, MISO1, MISP, MISP3, MITD1, MITF, MIX23, MIXL1, MKI67, MKKS,
MKLN1, MKNK1, MKNK2, MKRN1, MKRN2, MKRN2OS, MKRN3, MKS1, MKX, MLC1, MLEC, MLF1, MLF2, MLH1, MLH3, MLIP, MLKL, MLLT1, MLLT10, MLLT11, MLLT3, MLLT6, MLNR, MLST8, MLX,
MLXIP, MLXIPL, MLYCD, MMAA, MMAB, MMACHC, MMADHC, MMD, MME, MMEL1, MMP1, MMP11, MMP12, MMP14, MMP15, MMP16, MMP17, MMP2, MMP23B, MMP24OS, MMP25, MMP28, MMP8, MMRN1, MMRN2,
MMS19, MMS22L, MMUT, MN1, MNAT1, MND1, MNDA, MNMIP1, MNS1, MNT, MNX1, MOAP1, MOB1A, MOB1B, MOB2, MOB3A, MOB3B, MOB3C, MOB4, MOBP, MOCOS, MOCS1, MOCS2, MOCS3, MOGAT1,
MOGAT2, MOGAT3, MOGS, MOK, MON1A, MON1B, MON2, MORC2, MORC3, MORC4, MORF4L1, MORF4L2, MORN1, MORN2, MORN3, MORN4, MORN5, MOSMO, MOSPD1, MOSPD2, MOSPD3, MOV10, MOV10L1, MPC1, MPC2,
MPDU1, MPDZ, MPG, MPHOSPH10, MPHOSPH6, MPHOSPH8, MPHOSPH9, MPI, MPIG6B, MPL, MPLKIP, MPND, MPO, MPP1, MPP2, MPP3, MPP4, MPPE1, MPPED2, MPRIP, MPST, MPV17, MPV17L2, MPZ, MPZL1,
MPZL2, MPZL3, MR1, MRAP, MRAP2, MRAS, MRC2, MRE11, MREG, MRFAP1, MRFAP1L1, MRGBP, MRGPRD, MRGPRF, MRGPRX2, MRI1, MRM1, MRM2, MRM3, MRNIP, MRO, MROH1, MROH5, MROH6, MROH7,
MROH8, MRPL1, MRPL10, MRPL11, MRPL12, MRPL13, MRPL14, MRPL15, MRPL16, MRPL17, MRPL18, MRPL19, MRPL2, MRPL20, MRPL21, MRPL22, MRPL24, MRPL27, MRPL28, MRPL3, MRPL30, MRPL32, MRPL33, MRPL34, MRPL35,
MRPL36, MRPL37, MRPL38, MRPL39, MRPL4, MRPL40, MRPL41, MRPL42, MRPL43, MRPL44, MRPL45, MRPL46, MRPL47, MRPL48, MRPL49, MRPL50, MRPL51, MRPL52, MRPL53, MRPL54, MRPL55, MRPL57, MRPL58, MRPL9, MRPS10,
MRPS11, MRPS12, MRPS14, MRPS15, MRPS16, MRPS17, MRPS18A, MRPS18B, MRPS18C, MRPS2, MRPS21, MRPS22, MRPS23, MRPS24, MRPS25, MRPS26, MRPS27, MRPS28, MRPS30, MRPS31, MRPS33, MRPS34, MRPS35, MRPS5, MRPS6,
MRPS7, MRPS9, MRRF, MRS2, MRTFA, MRTFB, MRTO4, MS4A1, MS4A14, MS4A2, MS4A3, MS4A4A, MS4A4E, MS4A6A, MS4A6E, MS4A7, MSANTD2, MSANTD3, MSANTD4, MSC, MSH2, MSH3, MSH4, MSH5, MSH6,
MSI1, MSI2, MSL1, MSL2, MSL3, MSLNL, MSMO1, MSMP, MSN, MSR1, MSRA, MSRB1, MSRB2, MSRB3, MST1, MST1R, MSTO1, MSX1, MSX2, MT-ATP6, MT-ATP8, MT-CO1, MT-CO2, MT-CO3, MT-CYB,
MT-ND1, MT-ND2, MT-ND3, MT-ND4, MT-ND4L, MT-ND6, MT1B, MT1F, MT1X, MT2A, MT3, MTA1, MTA2, MTA3, MTAP, MTARC1, MTARC2, MTBP, MTCH1, MTCH2, MTCL1, MTCL2, MTCL3, MTCP1, MTDH,
MTERF1, MTERF2, MTERF3, MTERF4, MTF1, MTF2, MTFMT, MTFP1, MTFR1, MTFR1L, MTFR2, MTG1, MTG2, MTHFD1, MTHFD1L, MTHFD2, MTHFD2L, MTHFR, MTHFS, MTHFSD, MTIF2, MTIF3, MTLN, MTM1, MTMR1,
MTMR10, MTMR11, MTMR12, MTMR14, MTMR2, MTMR3, MTMR4, MTMR6, MTMR7, MTMR8, MTMR9, MTNAP1, MTNR1A, MTO1, MTOR, MTPAP, MTPN, MTR, MTRES1, MTREX, MTRF1, MTRF1L, MTRFR, MTRNR2L1, MTRR,
MTSS1, MTSS2, MTTP, MTURN, MTUS1, MTUS2, MTX1, MTX2, MTX3, MUC1, MUC12, MUC13, MUC15, MUC19, MUC2, MUC20, MUC4, MUCL3, MUL1, MUS81, MUSK, MUTYH, MVB12A, MVB12B, MVD,
MVK, MVP, MX1, MX2, MXD1, MXD3, MXD4, MXI1, MXRA7, MXRA8, MYADM, MYB, MYBBP1A, MYBL1, MYBL2, MYBPC1, MYBPC2, MYBPC3, MYBPH, MYBPHL, MYC, MYCBP, MYCBP2, MYCBPAP, MYCL,
MYCN, MYCT1, MYD88, MYDGF, MYEF2, MYEOV, MYG1, MYH10, MYH11, MYH14, MYH15, MYH7B, MYH9, MYL10, MYL11, MYL12A, MYL12B, MYL3, MYL4, MYL5, MYL6, MYL6B, MYLIP, MYLK, MYLK3,
MYLK4, MYMK, MYNN, MYO10, MYO15A, MYO15B, MYO18A, MYO18B, MYO19, MYO1A, MYO1B, MYO1C, MYO1D, MYO1E, MYO1F, MYO1G, MYO1H, MYO3B, MYO5A, MYO5B, MYO5C, MYO6, MYO7A, MYO9A, MYO9B,
MYOCD, MYOF, MYOG, MYOM1, MYOM2, MYOM3, MYORG, MYOZ2, MYOZ3, MYPOP, MYRF, MYRFL, MYRIP, MYSM1, MYT1, MYT1L, MZB1, MZF1, MZT1, MZT2A, MZT2B, N4BP1, N4BP2, N4BP2L1, N4BP2L2,
N4BP3, NAA10, NAA15, NAA16, NAA20, NAA25, NAA30, NAA35, NAA38, NAA40, NAA50, NAA60, NAA80, NAALAD2, NAALADL2, NAB1, NAB2, NABP1, NABP2, NACA, NACAD, NACC1, NACC2, NADK, NADK2,
NADSYN1, NAE1, NAF1, NAGA, NAGK, NAGLU, NAGPA, NAGS, NAIF1, NAIP, NALF1, NALF2, NAMPT, NANOS1, NANOS3, NANP, NANS, NAP1L1, NAP1L3, NAP1L4, NAPA, NAPB, NAPEPLD, NAPG, NAPRT,
NARF, NARS1, NARS2, NASP, NAT1, NAT10, NAT14, NAT8, NAT9, NATD1, NAV1, NAV2, NAV3, NAXD, NAXE, NBAS, NBDY, NBEA, NBEAL1, NBEAL2, NBL1, NBN, NBPF1, NBPF11, NBPF12,
NBPF14, NBPF15, NBPF19, NBPF26, NBPF3, NBPF9, NBR1, NCALD, NCAM1, NCAM2, NCAN, NCAPD2, NCAPD3, NCAPG, NCAPG2, NCAPH, NCAPH2, NCBP1, NCBP2, NCBP2AS2, NCBP2L, NCBP3, NCCRP1, NCDN, NCEH1,
NCF2, NCF4, NCK1, NCK2, NCKAP1, NCKAP1L, NCKAP5L, NCKIPSD, NCLN, NCMAP, NCOA1, NCOA2, NCOA3, NCOA4, NCOA5, NCOA6, NCOA7, NCOR1, NCOR2, NCR2, NCR3, NCR3LG1, NCS1, NCSTN, NDC1,
NDC80, NDE1, NDEL1, NDFIP1, NDFIP2, NDNF, NDOR1, NDP, NDRG1, NDRG2, NDRG3, NDRG4, NDST1, NDST2, NDST3, NDST4, NDUFA1, NDUFA10, NDUFA11, NDUFA12, NDUFA13, NDUFA2, NDUFA3, NDUFA5, NDUFA6,
NDUFA7, NDUFA8, NDUFA9, NDUFAB1, NDUFAF1, NDUFAF2, NDUFAF3, NDUFAF4, NDUFAF5, NDUFAF6, NDUFAF7, NDUFAF8, NDUFB1, NDUFB10, NDUFB11, NDUFB2, NDUFB3, NDUFB4, NDUFB5, NDUFB6, NDUFB7, NDUFB8, NDUFB9, NDUFC1, NDUFC2,
NDUFC2-KCTD14, NDUFS1, NDUFS2, NDUFS3, NDUFS4, NDUFS5, NDUFS6, NDUFS7, NDUFS8, NDUFV1, NDUFV2, NDUFV3, NEBL, NECAB1, NECAB2, NECAB3, NECAP1, NECAP2, NECTIN1, NECTIN2, NECTIN3, NEDD1, NEDD4, NEDD4L, NEDD8,
NEDD8-MDP1, NEDD9, NEFH, NEFL, NEGR1, NEIL1, NEIL2, NEIL3, NEK1, NEK10, NEK11, NEK2, NEK3, NEK4, NEK5, NEK6, NEK7, NEK8, NEK9, NELFA, NELFB, NELFCD, NELFE, NELL1, NELL2,
NEMF, NEMP1, NEMP2, NENF, NEO1, NES, NET1, NETO1, NETO2, NEU1, NEU3, NEU4, NEURL1, NEURL1B, NEURL2, NEURL3, NEURL4, NEUROD4, NEUROG1, NEUROG2, NEUROG3, NEXN, NF1, NF2, NFAM1,
NFASC, NFAT5, NFATC1, NFATC2, NFATC2IP, NFATC3, NFATC4, NFE2, NFE2L1, NFE2L2, NFE2L3, NFIA, NFIB, NFIC, NFIL3, NFIX, NFKB1, NFKB2, NFKBIA, NFKBIB, NFKBID, NFKBIE, NFKBIL1, NFKBIZ, NFRKB,
NFS1, NFU1, NFX1, NFXL1, NFYA, NFYB, NFYC, NGDN, NGEF, NGFR, NGLY1, NGRN, NHEJ1, NHERF1, NHERF2, NHLRC1, NHLRC2, NHLRC3, NHLRC4, NHP2, NHS, NHSL1, NHSL3, NIBAN1, NIBAN2,
NIBAN3, NICN1, NICOL1, NID1, NID2, NIF3L1, NIFK, NIM1K, NINJ1, NINJ2, NINL, NIP7, NIPA1, NIPA2, NIPAL1, NIPAL3, NIPBL, NIPSNAP1, NIPSNAP2, NIPSNAP3A, NIPSNAP3B, NISCH, NIT1, NIT2, NKAIN1,
NKAIN2, NKAIN3, NKAIN4, NKAP, NKAPD1, NKD1, NKD2, NKG7, NKIRAS1, NKIRAS2, NKPD1, NKRF, NKTR, NKX2-1, NKX2-2, NKX2-5, NKX3-2, NKX6-1, NKX6-3, NLE1, NLGN1, NLGN2, NLGN3, NLGN4X, NLK,
NLN, NLRC3, NLRC4, NLRC5, NLRP1, NLRP10, NLRP12, NLRP14, NLRP2, NLRP3, NLRP4, NLRP7, NLRX1, NMB, NMBR, NMD3, NME1, NME2, NME3, NME4, NME5, NME6, NME7, NME9, NMI,
NMNAT1, NMNAT2, NMNAT3, NMRAL1, NMRK1, NMT1, NMT2, NMU, NMUR1, NMUR2, NNAT, NNMT, NNT, NOA1, NOAZFP, NOB1, NOC2L, NOC3L, NOC4L, NOCT, NOD1, NOD2, NODAL, NOG, NOL10,
NOL11, NOL12, NOL3, NOL4, NOL4L, NOL6, NOL7, NOL8, NOL9, NOLC1, NOM1, NOMO1, NOMO3, NONO, NOP10, NOP14, NOP16, NOP2, NOP53, NOP56, NOP58, NOP9, NOPCHAP1, NOS1, NOS1AP,
NOS3, NOSIP, NOSTRIN, NOTCH1, NOTCH2, NOTCH2NLA, NOTCH3, NOTCH4, NOTO, NOTUM, NOVA1, NOVA2, NOX1, NOX4, NOX5, NOXA1, NOXO1, NOXRED1, NPAS1, NPAS2, NPAS3, NPAT, NPBWR2, NPC1, NPC2,
NPDC1, NPEPL1, NPEPPS, NPFFR1, NPHP1, NPHP3, NPHP4, NPHS1, NPIPB15, NPIPB2, NPL, NPLOC4, NPM1, NPM2, NPM3, NPPA, NPPB, NPPC, NPR1, NPR3, NPRL2, NPRL3, NPSR1, NPTN, NPTX1,
NPTX2, NPW, NPY, NQO1, NQO2, NR0B2, NR1D1, NR1D2, NR1H2, NR1H3, NR1H4, NR1I3, NR2C1, NR2C2, NR2C2AP, NR2E1, NR2F1, NR2F2, NR2F6, NR3C1, NR3C2, NR4A1, NR4A2, NR4A3, NR5A1,
NR6A1, NRARP, NRAS, NRBF2, NRBP1, NRBP2, NRCAM, NRDC, NRDE2, NREP, NRF1, NRG1, NRG2, NRG3, NRG4, NRGN, NRIP1, NRIP2, NRIP3, NRK, NRL, NRM, NRN1, NRN1L, NRP1,
NRP2, NRROS, NRSN2, NRTN, NRXN1, NRXN2, NRXN3, NSA2, NSD1, NSD2, NSD3, NSDHL, NSF, NSFL1C, NSG2, NSL1, NSMAF, NSMCE1, NSMCE2, NSMCE3, NSMCE4A, NSMF, NSRP1, NSUN2, NSUN3,
NSUN4, NSUN5, NSUN6, NSUN7, NT5C, NT5C1A, NT5C2, NT5C3A, NT5C3B, NT5DC1, NT5DC2, NT5DC3, NT5DC4, NT5M, NTAN1, NTAQ1, NTF3, NTHL1, NTM, NTMT1, NTMT2, NTN1, NTN3, NTN4, NTN5,
NTNG1, NTNG2, NTPCR, NTRK1, NTRK2, NTRK3, NTS, NTSR1, NUAK2, NUB1, NUBP1, NUBP2, NUBPL, NUCB1, NUCB2, NUCKS1, NUCLEOLIN, NUDC, NUDCD1, NUDCD2, NUDCD3, NUDT1, NUDT11, NUDT12, NUDT13,
NUDT14, NUDT15, NUDT16, NUDT16L1, NUDT17, NUDT18, NUDT19, NUDT2, NUDT21, NUDT22, NUDT3, NUDT4, NUDT4B, NUDT5, NUDT6, NUDT7, NUDT8, NUDT9, NUF2, NUFIP1, NUFIP2, NUGGC, NUMA1, NUMB, NUMBL,
NUP107, NUP133, NUP153, NUP155, NUP160, NUP188, NUP205, NUP210, NUP210L, NUP214, NUP35, NUP37, NUP42, NUP43, NUP50, NUP54, NUP58, NUP62, NUP62CL, NUP85, NUP88, NUP93, NUP98, NUPR1, NUS1,
NUSAP1, NUTF2, NUTM1, NVL, NWD1, NXF1, NXN, NXNL2, NXPE1, NXPE3, NXPH1, NXPH2, NXPH3, NXPH4, NXT1, NXT2, NYAP1, NYAP2, OAF, OARD1, OAS1, OAS2, OAS3, OASL, OAT,
OAZ1, OAZ2, OAZ3, OBI1, OBSCN, OBSCN-AS1, OBSL1, OC90, OCC1, OCEL1, OCIAD1, OCIAD2, OCLN, OCRL, OCSTAMP, ODAD1, ODAD3, ODAD4, ODC1, ODF1, ODF2, ODF2L, ODR4, OFCC1, OFD1,
OGA, OGDH, OGDHL, OGFOD1, OGFOD2, OGFOD3, OGFR, OGFRL1, OGG1, OGT, OIP5, OIT3, OLA1, OLFM1, OLFM2, OLFM3, OLFML2A, OLFML2B, OLFML3, OLIG1, OLIG2, OLR1, OMA1, OMG, ONECUT1,
ONECUT2, ONECUT3, OPA1, OPA3, OPLAH, OPN3, OPN5, OPRD1, OPRL1, OPTN, OR10A4, OR10J1, OR10J3, OR10K2, OR10S1, OR10W1, OR11A1, OR13A1, OR13G1, OR13J1, OR14A16, OR14A2, OR1I1, OR2A12, OR2A14,
OR2AT4, OR2D3, OR2F1, OR2I1, OR2T8, OR4D9, OR4F6, OR4K17, OR4K2, OR4P4, OR51B5, OR52M1, OR56A4, OR5AK2, OR5AN1, OR5B12, OR5B21, OR5H1, OR5L2, OR6C1, OR6K6, OR6N2, OR6P1, OR6Q1, OR6S1,
OR6T1, OR6V1, OR8B3, OR8S1, OR9A4, OR9I1, ORAI1, ORAI2, ORAI3, ORC1, ORC2, ORC3, ORC4, ORC5, ORC6, ORM1, ORM2, ORMDL1, ORMDL2, ORMDL3, OS9, OSBP, OSBP2, OSBPL10, OSBPL11,
OSBPL1A, OSBPL2, OSBPL3, OSBPL5, OSBPL6, OSBPL7, OSBPL8, OSBPL9, OSCAR, OSCP1, OSER1, OSGEP, OSGEPL1, OSGIN1, OSGIN2, OSM, OSMR, OSR2, OST4, OSTC, OSTF1, OSTM1, OSTN, OTOA, OTOF,
OTOG, OTOGL, OTOP2, OTOR, OTUB1, OTUB2, OTUD1, OTUD3, OTUD4, OTUD5, OTUD6B, OTUD7B, OTULIN, OTULINL, OTX1, OTX2, OVCA2, OVGP1, OVOL1, OVOL2, OVOL3, OXA1L, OXCT1, OXLD1, OXNAD1,
OXR1, OXSM, OXSR1, OXTR, P2RX1, P2RX3, P2RX4, P2RX5, P2RX6, P2RX7, P2RY1, P2RY11, P2RY12, P2RY13, P2RY14, P2RY6, P2RY8, P3H1, P3H3, P3H4, P4HA1, P4HA2, P4HA3, P4HB, P4HTM,
PA2G4, PAAF1, PAAT, PABIR1, PABIR2, PABIR3, PABPC1, PABPC1L, PABPC4, PABPC4L, PABPC5, PABPN1, PACC1, PACRG, PACRGL, PACS1, PACS2, PACSIN1, PACSIN2, PACSIN3, PADI1, PADI2, PADI4, PAF1, PAFAH1B1,
PAFAH1B2, PAFAH1B3, PAFAH2, PAG1, PAGR1, PAH, PAICS, PAIP1, PAIP2, PAIP2B, PAK1, PAK1IP1, PAK2, PAK4, PAK6, PALB2, PALD1, PALLD, PALM, PALM2AKAP2, PALM3, PALMD, PALS1, PALS2, PAM,
PAM16, PAMR1, PAN2, PAN3, PANK1, PANK2, PANK3, PANK4, PANO1, PANX1, PAOX, PAPLN, PAPOLA, PAPOLG, PAPSS1, PAQR3, PAQR4, PAQR5, PAQR6, PAQR7, PAQR8, PAQR9, PARD3, PARD3B, PARD6A,
PARD6B, PARD6G, PARG, PARK7, PARL, PARM1, PARN, PARP1, PARP10, PARP12, PARP14, PARP15, PARP16, PARP2, PARP3, PARP4, PARP6, PARP8, PARP9, PARPBP, PARS2, PARVA, PARVB, PARVG, PASK,
PATJ, PATL1, PATL2, PATZ1, PAWR, PAX5, PAX6, PAX8, PAX9, PAXBP1, PAXIP1, PAXX, PBDC1, PBK, PBLD, PBRM1, PBX1, PBX2, PBX3, PBX4, PBXIP1, PC, PCBD1, PCBD2, PCBP1,
PCBP2, PCBP3, PCBP4, PCCA, PCCB, PCDH1, PCDH10, PCDH12, PCDH15, PCDH17, PCDH18, PCDH20, PCDH7, PCDH8, PCDH9, PCDHA13, PCDHA4, PCDHA7, PCDHAC1, PCDHAC2, PCDHB11, PCDHB13, PCDHB14, PCDHB2, PCDHB3,
PCDHB9, PCDHGA1, PCDHGA2, PCDHGB1, PCDHGB6, PCDHGC3, PCDHGC4, PCED1A, PCED1B, PCF11, PCGF1, PCGF2, PCGF3, PCGF5, PCGF6, PCID2, PCIF1, PCK1, PCK2, PCLAF, PCLO, PCM1, PCMT1, PCMTD1, PCMTD2,
PCNA, PCNP, PCNT, PCNX1, PCNX2, PCNX3, PCNX4, PCOLCE, PCOLCE2, PCP4L1, PCSK1, PCSK1N, PCSK2, PCSK4, PCSK5, PCSK6, PCSK7, PCSK9, PCTP, PCYOX1, PCYOX1L, PCYT1A, PCYT1B, PCYT2, PDAP1,
PDCD1, PDCD10, PDCD11, PDCD1LG2, PDCD2, PDCD2L, PDCD4, PDCD5, PDCD6, PDCD6IP, PDCD7, PDCL, PDCL3, PDE10A, PDE11A, PDE12, PDE1B, PDE2A, PDE3A, PDE3B, PDE4A, PDE4C, PDE4D, PDE4DIP, PDE5A,
PDE6B, PDE6D, PDE6G, PDE7A, PDE8A, PDE8B, PDE9A, PDF, PDGFB, PDGFC, PDGFD, PDGFRA, PDGFRB, PDHA1, PDHB, PDHX, PDIA3, PDIA4, PDIA5, PDIA6, PDIK1L, PDK1, PDK2, PDK3, PDK4,
PDLIM1, PDLIM2, PDLIM3, PDLIM4, PDLIM5, PDLIM7, PDP1, PDP2, PDPK1, PDPR, PDRG1, PDS5A, PDS5B, PDSS1, PDSS2, PDX1, PDXDC1, PDXK, PDXP, PDZD11, PDZD2, PDZD7, PDZD8, PDZD9, PDZK1,
PDZK1IP1, PDZRN3, PDZRN4, PEA15, PEAK1, PEAK3, PEAR1, PEBP1, PEBP4, PECAM1, PECR, PEDS1, PEDS1-UBE2V1, PEF1, PEG10, PEG3, PELI1, PELI2, PELI3, PELO, PELP1, PEMT, PEPD, PER1, PER2,
PER3, PERM1, PERP, PES1, PET100, PET117, PEX1, PEX10, PEX11A, PEX11B, PEX11G, PEX12, PEX13, PEX14, PEX16, PEX19, PEX2, PEX26, PEX3, PEX39, PEX5, PEX5L, PEX6, PEX7, PFAS,
PFDN1, PFDN2, PFDN4, PFDN5, PFDN6, PFKFB1, PFKFB2, PFKFB3, PFKFB4, PFKL, PFKM, PFKP, PFN1, PFN2, PFN3, PFN4, PGAM1, PGAM5, PGAP1, PGAP2, PGAP3, PGAP4, PGAP6, PGBD1, PGBD2,
PGBD3, PGBD4, PGBD5, PGC, PGCKA1, PGD, PGF, PGGHG, PGGT1B, PGK1, PGLS, PGLYRP1, PGLYRP2, PGM1, PGM2, PGM2L1, PGM3, PGM5, PGP, PGPEP1, PGPEP1L, PGR, PGRMC1, PGRMC2, PGS1,
PHACTR2, PHACTR3, PHACTR4, PHAF1, PHAX, PHB1, PHB2, PHC1, PHC2, PHC3, PHETA1, PHF1, PHF10, PHF11, PHF12, PHF13, PHF14, PHF19, PHF2, PHF20, PHF20L1, PHF21A, PHF21B, PHF23, PHF3,
PHF5A, PHF6, PHF7, PHF8, PHGDH, PHGR1, PHIP, PHKA1, PHKA2, PHKB, PHKG1, PHKG2, PHLDA1, PHLDA2, PHLDA3, PHLDB1, PHLDB2, PHLDB3, PHLPP1, PHLPP2, PHOSPHO1, PHOSPHO2, PHOX2A, PHOX2B, PHPT1
